Organism: Caenorhabditis elegans
Source: Gene Ontology annotations
Aspect: biological process
Evidence codes: IMP mutant phenotype

Genes annotated directly (2):
- deg-3 (Acetylcholine receptor subunit alpha-type deg-3): involved in, IMP PMID:16005300
- lin-29 (C2H2-type domain-containing protein;Zinc finger transcription factor lin-29): involved in, IMP PMID:17199042

Further genes annotated to more specific terms (137):
abcf-3, abl-1, aex-3, akt-1, akt-2, ant-1.1, ape-1, arf-1, B0205.1, B0205.9, B0212.3, bir-1, bir-2, blmp-1, C16A11.3, C16A11.4, C17C3.15, C44B11.1, C49C3.8, caap-1, cbp-1, cccp-1, CD4.8, ced-1, ced-13,
ced-3, ced-4, ced-6, ced-7, ced-9, ceh-30, ceh-34, ces-1, ces-2, cgh-1, cmd-1, cpl-1, csp-1, csp-2, csp-3, cst-1, cst-2, cul-1, dad-1, daf-16, dapk-1, dct-1, djr-1.1, djr-1.2, dpl-1,
dre-1, efl-2, egl-1, eif-3.K, eya-1, F13G3.10, F28H6.4, fsn-1, gck-1, gcn-1, H05C05.2, H12I13.1, hif-1, him-6, hlh-2, hlh-3, htip-2, icd-1, let-23, lmtr-5, lrk-1, M57.1, mac-1, mina-1, natc-1,
nck-1, ned-8, npp-14, ogr-2, pag-3, pal-1, pig-1, pink-1, pmk-1, prk-1, prk-2, R05D7.2, rad-51, rbx-1, rpm-1, rps-3, sav-1, sek-1, set-24, set-5, skr-1, skr-7, spe-5, sptf-3, strd-1,
T22F3.2, T28A8.3, T28A8.4, T28A8.5, T28A8.6, tag-120, tank-1, tct-1, tfg-1, toe-2, tomm-70, tor-2, tra-1, trf-1, tyr-2, ubc-17, unc-3, unc-32, uri-1, vha-10, vha-12, vps-41, wts-1, xbx-6, Y14H12B.2,
Y42H9AR.2, Y45F10C.1, Y57A10A.2, Y57A10A.4, Y57A10A.5, Y57A10A.8, Y73B3B.1, Y77E11A.12, Y97E10AR.3, Y97E10AR.4, ZK402.1, ZK402.5

GO term: regulation of programmed cell death
Any process that modulates the frequency, rate or extent of programmed cell death, cell death resulting from activation of endogenous cellular processes.
Identifier: GO:0043067
Parent terms: is a regulation of cellular process
Regulates: regulates programmed cell death
Child terms with annotated genes: regulation of apoptotic process (128); positive regulation of programmed cell death (45); negative regulation of programmed cell death (56)
